Organism: Homo sapiens
Source: Enrichr library Azimuth Cell Types 2021
Set type: marker genes of a cell type
Resource: https://azimuth.hubmapconsortium.org/

Genes (10):
- ANXA1 (annexin A1)
- CD8A (CD8 subunit alpha)
- CD8B (CD8 subunit beta)
- IL7R (interleukin 7 receptor)
- KRT1 (keratin 1)
- LDHB (lactate dehydrogenase B)
- LINC02446 (long independently transcribed non-coding RNA 2446)
- NELL2 (neural EGFL like 2)
- TRAC (T cell receptor alpha constant)
- YBX3 (Y-box binding protein 3)

Set: CD8+ Central Memory T CL0000909
